Compound: TECHTOCHRYSIN
Species: Homo sapiens
Database: Probes & Drugs

Targets (8):
- ABCB1 (ATP binding cassette subfamily B member 1): biochemical pActivity 5.2
- ABCG2 (ATP binding cassette subfamily G member 2 (JR blood group)): cellular pActivity 5.52
- CYP2C19 (cytochrome P450 family 2 subfamily C member 19): biochemical pActivity 6.4
- CYP2C9 (cytochrome P450 family 2 subfamily C member 9): biochemical pActivity 5.6
- CYP3A4 (cytochrome P450 family 3 subfamily A member 4): biochemical pActivity 5.0
- MAPT (microtubule associated protein tau): biochemical pActivity 5.65
- NPC1 (NPC intracellular cholesterol transporter 1): biochemical pActivity 5.25
- TSHR (thyroid stimulating hormone receptor): biochemical pActivity 4.5
